NPSR1 (Homo sapiens): relations recorded in MSigDB transcription factor motif sets

NPSR1 has its expression controlled by FOXA1; LEF1.